COQ8B (coenzyme Q8B)
Homo sapiens, KEA3, prePPI library

Content: binding partners predicted by PrePPI

Interacting proteins (92):
- ADCK1 (aarF domain containing kinase 1)
- ADCK5 (aarF domain containing kinase 5)
- AKT1 (AKT serine/threonine kinase 1)
- AP2A1 (adaptor related protein complex 2 subunit alpha 1)
- ARAF (A-Raf proto-oncogene, serine/threonine kinase)
- BCR (BCR activator of RhoGEF and GTPase)
- BRCA1 (BRCA1 DNA repair associated)
- CCND3 (cyclin D3)
- CCNE1 (cyclin E1)
- CCNY (cyclin Y)
- CCT4 (chaperonin containing TCP1 subunit 4)
- CD27 (CD27 molecule)
- CDK11B (cyclin dependent kinase 11B)
- CDK13 (cyclin dependent kinase 13)
- CDK2 (cyclin dependent kinase 2)
- CDK5 (cyclin dependent kinase 5)
- CDK5R1 (cyclin dependent kinase 5 regulatory subunit 1)
- CDK5R2 (cyclin dependent kinase 5 regulatory subunit 2)
- CDK9 (cyclin dependent kinase 9)
- COQ8A (coenzyme Q8A)
- CSNK1E (casein kinase 1 epsilon)
- CSNK2A1 (casein kinase 2 alpha 1)
- CSNK2A2 (casein kinase 2 alpha 2)
- CSNK2A3 (casein kinase 2 alpha 3)
- CSNK2B (casein kinase 2 beta)
- DAPK2 (death associated protein kinase 2)
- DAPK3 (death associated protein kinase 3)
- DDX31 (DEAD-box helicase 31)
- DLG4 (discs large MAGUK scaffold protein 4)
- EGFR (epidermal growth factor receptor)
- EIF4A3 (eukaryotic translation initiation factor 4A3)
- ESYT2 (extended synaptotagmin 2)
- FPGS (folylpolyglutamate synthase)
- GRB2 (growth factor receptor bound protein 2)
- GRK2 (G protein-coupled receptor kinase 2)
- GSK3A (glycogen synthase kinase 3 alpha)
- GSK3B (glycogen synthase kinase 3 beta)
- HDAC1 (histone deacetylase 1)
- HSP90AA1 (heat shock protein 90 alpha family class A member 1)
- HSP90AB1 (heat shock protein 90 alpha family class B member 1)
- HSPA1L (heat shock protein family A (Hsp70) member 1 like)
- HSPH1 (heat shock protein family H (Hsp110) member 1)
- ILK (integrin linked kinase)
- IRAK1 (interleukin 1 receptor associated kinase 1)
- IRS2 (insulin receptor substrate 2)
- IRS4 (insulin receptor substrate 4)
- ITPR3 (inositol 1,4,5-trisphosphate receptor type 3)
- JAK3 (Janus kinase 3)
- KDM4B (lysine demethylase 4B)
- MAP2K2 (mitogen-activated protein kinase kinase 2)
- MAP2K7 (mitogen-activated protein kinase kinase 7)
- MAP3K10 (mitogen-activated protein kinase kinase kinase 10)
- MAP3K11 (mitogen-activated protein kinase kinase kinase 11)
- MAP3K7 (mitogen-activated protein kinase kinase kinase 7)
- MAP4K1 (mitogen-activated protein kinase kinase kinase kinase 1)
- MAPK15 (mitogen-activated protein kinase 15)
- MAPK3 (mitogen-activated protein kinase 3)
- MAPKAPK5 (MAPK activated protein kinase 5)
- MATK (megakaryocyte-associated tyrosine kinase)
- MMS19 (MMS19 cytosolic iron-sulfur assembly component)
- NDUFA9 (NADH:ubiquinone oxidoreductase subunit A9)
- NEK9 (NIMA related kinase 9)
- P2RX4 (purinergic receptor P2X 4)
- PAK4 (p21 (RAC1) activated kinase 4)
- PFAS (phosphoribosylformylglycinamidine synthase)
- PHKG2 (phosphorylase kinase catalytic subunit gamma 2)
- PKM (pyruvate kinase M1/2)
- PLEKHA7 (pleckstrin homology domain containing A7)
- PLK1 (polo like kinase 1)
- PRKCD (protein kinase C delta)
- PRKCE (protein kinase C epsilon)
- PSMD4 (proteasome 26S subunit ubiquitin receptor, non-ATPase 4)
- RB1 (RB transcriptional corepressor 1)
- RPL27A (ribosomal protein L27a)
- RPS6KA4 (ribosomal protein S6 kinase A4)
- SARS2 (seryl-tRNA synthetase 2, mitochondrial)
- SMG5 (SMG5 nonsense mediated mRNA decay factor)
- SQSTM1 (sequestosome 1)
- SRC (SRC proto-oncogene, non-receptor tyrosine kinase)
- STAT3 (signal transducer and activator of transcription 3)
- STK11 (serine/threonine kinase 11)
- TARS1 (threonyl-tRNA synthetase 1)
- TP53 (tumor protein p53)
- TRIB3 (tribbles pseudokinase 3)
- TRIM28 (tripartite motif containing 28)
- VARS1 (valyl-tRNA synthetase 1)
- VCP (valosin containing protein)
- VRK3 (VRK serine/threonine kinase 3)
- YWHAB (tyrosine 3-monooxygenase/tryptophan 5-monooxygenase activation protein beta)
- YWHAE (tyrosine 3-monooxygenase/tryptophan 5-monooxygenase activation protein epsilon)
- YWHAQ (tyrosine 3-monooxygenase/tryptophan 5-monooxygenase activation protein theta)
- YWHAZ (tyrosine 3-monooxygenase/tryptophan 5-monooxygenase activation protein zeta)
